regulation of calcium ion transmembrane transport
Homo sapiens, Gene Ontology annotations

Any process that modulates the frequency, rate or extent of calcium ion transmembrane transport.

Identifier: GO:1903169
Synonyms: regulation of calcium ion membrane transport; regulation of transmembrane calcium transport
Parent terms: is a regulation of calcium ion transport; is a regulation of monoatomic cation transmembrane transport
Regulates: regulates calcium ion transmembrane transport
Child terms with annotated genes: regulation of calcium ion transport into cytosol (17); regulation of release of sequestered calcium ion into cytosol (70); regulation of calcium import into the mitochondrion (6); regulation of calcium ion transmembrane transport via high voltage-gated calcium channel (18); negative regulation of calcium ion transmembrane transport (39); positive regulation of calcium ion transmembrane transport (55); regulation of calcium ion import across plasma membrane (16); regulation of calcium ion export across plasma membrane (6)
Aspect: biological process
Evidence codes: IEA electronic annotation; IGI genetic interaction; ISS sequence or structural similarity

Genes annotated directly (4):
- DMD (dystrophin): involved in, IEA; ISS (occurs in cardiac muscle cell) PMID:21677768
- SUMO1 (small ubiquitin like modifier 1): involved in, ISS
- HRC (histidine rich calcium binding protein): involved in, IGI with UniProtKB:B9EIW1 (occurs in regular ventricular cardiac myocyte) PMID:24125847
- ATP1B1 (ATPase Na+/K+ transporting subunit beta 1): involved in, IEA

Further genes annotated to more specific terms (132):
ADCYAP1R1, AFG3L2, AKAP5, AKAP6, ANK2, APLNR, ASPH, ATP1A2, BDKRB1, BIN1, CACNA1C, CACNA1F, CACNA2D1, CACNB1, CACNB2, CACNG1, CACNG6, CALCA, CALM1, CALM2, CALM3, CALML3, CAMK2D, CAPN3, CASQ1,
CASQ2, CAV1, CBARP, CD19, CD4, CEMIP, CLIC2, CRHR1, CX3CL1, CXCL10, CXCL11, CXCL9, CXCR3, DHRS7C, DIAPH1, DRD1, EPO, F2, F2R, F2RL3, FKBP1A, FKBP1B, FKBP1C, FMR1, FYN,
G6PD, GPER1, GPR35, GRIN1, GRM6, GSTM2, GSTO1, IL13, ITGB3, JPH1, JPH2, JPH3, JPH4, KCNK16, KCNN4, LACRT, LYN, MCUB, MIR1-1, MIR133A1, MIR200C, MIR208A, MIR208B, MIR21, MIR328,
MIR499A, MIR93, MS4A1, NOS1, NOS1AP, NPPA, NPSR1, NTSR1, P2RX1, P2RX2, P2RX3, P2RX4, P2RX5, P2RX7, P2RY6, PDE4B, PDE4D, PDPK1, PLA2G1B, PLCG1, PLN, PML, PPP3CA, PPP3CB, PPP3CC,
PPP3R1, PPP3R2, PRKACA, PRNP, PSEN2, PTK2B, RGS9, RYR2, SELENON, SESTD1, SLC8A1, SLN, SNCA, SPG7, SRI, TGFB1, THY1, TLR9, TMBIM6, TMEM38A, TMEM38B, TOR2A, TRDN, TRPC1, TRPC3,
UBASH3B, UBQLN1, UBR3, UCP2, VDAC1, XCL1, YWHAE
